CCR8 (Homo sapiens): relations recorded in curated interaction databases

CCR8 interacts with ATP2A1 (IntAct/BioGRID) [PMID 28298427]; CCL1 (DIP/HPRD) [PMID 9211859, 9469461, 10910894, 11470772, 12967681]; CCL16 (DIP/HPRD) [PMID 10910894]; CCL17 (DIP/HPRD) [PMID 10910894, 12832759]; CCL4 (HPRD) [PMID 9521068]; EI24 (IntAct/BioGRID) [PMID 28298427]; ERGIC3 (IntAct/BioGRID) [PMID 28298427]; GABBR1 (IntAct/BioGRID) [PMID 28298427]; GABRD (IntAct/BioGRID) [PMID 28298427]; NAGPA (IntAct/BioGRID) [PMID 28298427]; PAQR6 (IntAct/BioGRID) [PMID 28298427]; PLEKHB1 (IntAct/BioGRID) [PMID 28298427]; RTN3 (IntAct/BioGRID) [PMID 28298427]; SPNS1 (IntAct/BioGRID) [PMID 28298427]; SPP1 (IntAct/BioGRID) [PMID 28298427]; THY1 (IntAct/BioGRID) [PMID 28298427]; TPST1 (HPRD) [PMID 17558413]; TPST2 (HPRD) [PMID 17558413]; UCKL1 (IntAct/BioGRID) [PMID 28298427].